# HP_BEAKING_OF_VERTEBRAL_BODIES

Organism: Homo sapiens
Source: MSigDB 2026.2.Hs, Human Phenotype Ontology

Beaking of vertebral bodies. Anterior tongue-like protrusions of the vertebral bodies. [https://orcid.org/0000-0002-0736-9199]

Members (28):
PRKG2, FUCA1, RINT1, COL11A2, DYM, SH3PXD2B, PYCR1, SERPINF1, FLNB, TMCO1, HGSNAT, COMP, GNPTAB, GUSB, B3GALT6, COL2A1, NF1, SLC13A1, PLCB3, ARSK, NPR2, GALNS, RSPRY1, RMP64, GLB1,
AGA, CCN6, GORAB

Exact source: HP:0004568
